# Neutrophil, Bone

Organism: Mus musculus
Source: CellMarker 2.0
Tissue: Bone
Condition: normal

Marker genes (6):
- Ly6g (lymphocyte antigen 6 family member G): experiment (PMID 31907410)
- Cebpe (CCAAT/enhancer binding protein epsilon): single-cell sequencing (PMID 27580035)
- Csf3r (colony stimulating factor 3 receptor): experiment (PMID 35031770); single-cell sequencing (PMID 27580035)
- Gfi1 (growth factor independent 1 transcription repressor): single-cell sequencing (PMID 27580035)
- Ngp (neutrophilic granule protein): experiment (PMID 31907410)
- Elane (elastase, neutrophil expressed): single-cell sequencing (PMID 27580035)

Cell Ontology: CL:0000775
Papers: Single-cell analysis of mixed-lineage states leading to a binary cell fate choice. Nature 2016 (PMID 27580035) | Erythromyeloid progenitors give rise to a population of osteoclasts that contribute to bone homeostasis and repair. Nature cell biology 2020 (PMID 31907410) | Heme-stress activated NRF2 skews fate trajectories of bone marrow cells from dendritic cells towards red pulp-like macrophages in hemolytic anemia. Cell death and differentiation 2022 (PMID 35031770)
